# endoplasmic reticulum tubular network

Organism: Homo sapiens
Source: Harmonizome dataset GO Cellular Component Annotations 2025
Set type: cellular component
Association: gene-cellular component associations from curated gene annotations
Measurement: association by literature curation

An endoplasmic reticulum part that comprises the membranes with high curvature in cross-section. (Gene Ontology, GO_0071782)

Genes (30):
ARL6IP1, RAB3GAP1, BCL11B, SPAST, EMD, OSBPL8, ATL2, REEP5, ZFYVE27, ARV1, LNPK, RETREG3, ATL3, REEP2, PARP6, RTN4, C2CD2L, REEP3, RAB18, PARP16, REEP1, PARP8, REEP4, STIMATE, RAB10,
ASPH, STIM1, KPNB1, RNF41, TMEM201

Link: http://amigo.geneontology.org/amigo/term/GO:0071782
